Transcription factor: SOHLH2 (spermatogenesis and oogenesis specific basic helix-loop-helix 2)
Species: Homo sapiens
Database: ChEA3 tissue library, endocrine glands
Content: genes co-expressed with the factor in samples of this tissue

Co-expressed genes (300):
LUZP4, OTC, PRAME, RP11-290O12.1, DNAAF6, H2AC1, NPFF, NPM1P25, RP11-257K9.8, RP11-29O13.1, RP11-82H13.2, CCR6, TPM4P1, IL12B, ZNF732, NPM1P39, SUSD5, IL40, TAT, RP11-462B18.1, FAM133A, COL19A1, DPEP3, RP11-43P5.1, SLC6A20,
FHP1, GRIN2B, PXDNL, AC108039.1, PCDHB18P, CASP14, ACTG1P19, FAM162B, DNMT3L, SHC1P2, RP13-580B18.2, SLC25A48, RP11-138H8.4, FTH1P20, AC098831.4, GABARAPL3, HERC2P7, RPS24P17, OR13C3, HNRNPA3P12, OR8B6P, RP11-560B16.5, GARIN1B, GNMT, MTMR8,
RP11-123M21.2, PCDHB17P, RP11-266L9.1, SPO11, RP3-514P16.1, OR3A1, RP11-366M4.17, RPS3AP1, HMGN1P14, DDX4, HMGA1P3, RPL12P34, RP11-1072N2.2, RANP4, PAX3, RP11-295H24.3, HSPD1P11, BACH2, RP3-399J4.2, HORMAD2, ENSAP1, OR8B7P, DRGX, SLC8A3, HTATSF1P1,
VAV1, RP11-467L19.8, RPS4XP9, RP11-277P12.6, SYNGR4, RPL23AP62, DDX50P2, CXorf58, RPGRIP1, AL928654.7, MLLT3, RP11-603B24.1, RP13-492C18.2, FBXO47, MYOG, RP11-680E19.1, RP5-1107A17.2, PRG4, BEST2, SMC1B, RPS15AP12, SIRT7, DBNDD1, LYPD4, FBXO45,
BUB1, RPL23AP28, HS3ST3B1, RPS6KA6, RNF122, DNAJC5G, MAEL, RBFOX3, MGAT4EP, TEN1-CDK3, RP11-6B6.3, UBTFL11, RP11-65N13.6, SPATA22, RRP15, EEF1A1P31, FAUP2, PLD5, CCDC38, FGF18, RP1-89D4.1, DRC7, DPPA3, TPI1P1, KLRK1,
FGF23, TCP11, CYP2C19, TCL1B, NANOGP1, NPM1P35, TERB1, RP11-129B9.1, YWHAQP5, RLN2, CNKSR2, MOGAT3, HOXD10, USP15, CHST5, TNNI3K, CDH8, RAD51AP2, RP11-177B4.1, GPR85, RP3-499B10.3, RBM20, PCDHB5, RPS24P13, PRRG3,
RIT1, PCDHGA10, RP1-34L19.1, LAMB4, RPSAP18, FZD7, VIL1, DIS3L, MTND1P32, RP11-113I24.1, CYLC2, UBTFL9, SUGT1P2, RP11-567M21.3, AC008686.1, RPSAP53, STK31, ESRRB, DUX4L19, TPM3P9, CKLF-CMTM1, AXDND1, ARSG, RPL6P25, KCNJ15,
PAGE2B, TMEM39A, ENOX1, CPEB1, AC007040.11, SVOP, AC000367.1, ADH6, ZDHHC22, ANP32BP3, LY6G5B, RPL23AP24, AADAT, RBM8B, ARHGEF26, DDX50, RP11-349N19.2, DCAF4L2, CPAP, PAX6, RP11-149F8.3, RP11-307L3.2, FMNL1, TEN1, RASGEF1B,
GMFB, RP11-473P24.2, CCDC158, ELAVL3, LPAR4, AL592183.1, ZNF98, NOG, CABP4, IL10, ZNF876P, SLC3A1, ERICH3, CFAP210, SRGAP1, SINHCAFP3, MYADML, MARCHF6, RP11-592N21.1, FH, DNAJC21, AARD, TBX6, IL5RA, VENTX,
RP11-38O23.4, REEP1, THRB, RUNX3, HNF4A, ZCWPW1, FLG2, AC009487.6, CCDC28A-AS1, RP11-111M22.2, LIPH, SPATA4, WIPF3, AC115617.2, AL360294.1, MCTS2, RP11-484L7.1, ARHGAP42P5, ACSM6, TP73, EYA1, FHIT, ADAMTS4, NOX4, MIXL1,
FGF8, GIP, LYL1, RP13-93L13.2, NDUFB4P11, HORMAD1, CACNG2, CHMP4B, CCNB1IP1, HEPACAM, NPIPB4, C22orf46P, SUN3, OTUD6B, GRIN2A, RP11-290L7.5, DNAH3, SCN11A, SLC22A3, RRP1B, ZNF280C, TRIM16, AC006509.7, TTL, RADIL,
PAX5, PSTK, CHRNE, B3GAT2, B4GAT1, BCAT2, GALR1, MAST4, UBE2N, FRG1FP, PKP2, CH17-5A7.1, SDE2, CCDC13, PHACTR1, TNFSF13B, DPCD, WDR43, CTB-159G17.4, TMEM109, BMPR1B, LINC03042, LRRC37A9P, LINC00933, CLDN11
